Organism: Homo sapiens
Source: GeneSigDB
Tissue: Breast
Study organism: Human
Platform: Custom cDNA Array
Source paper: PMID 17069664, SuppTable21

Genes (60):
AC010531.1 ADGRG6 ALDH4A1 AP2B1 BBC3 CCN4 CCNE2 CDC42BPA CDCA7 CENPA CMC2 COL4A2 DCK DHX58 DIAPH3 DTL EBF4 ECI2 ECT2 ESM1 EXT1 FGF18 FLT1 GMPS GNAZ
GPR180 GSTM3 IGFBP5 LIN9 LPCAT1 MCM6 MELK MMP9 MS4A7 MSANTD3 MTDH NDC80 NMU NUSAP1 ORC6 OXCT1 PALM2AKAP2 PITRM1 PLAAT1 PRC1 QSOX2 RAB6B RFC4 RTN4RL1 RUNDC1
SCUBE2 SERF1A SLC2A3 SMIM5 STK32B TGFB3 TMEM74B TSPYL5 UCHL5 ZNF385B

Signature: Breast_Nuyten06_70genes_hypoxia
SuppTable2. An Excel file containing the expression data for the 70 genes for all patients (validation)
